Organism: Homo sapiens
Source: Gene Ontology annotations
Aspect: biological process
Evidence codes: IDA direct assay; IEA electronic annotation; IMP mutant phenotype; ISS sequence or structural similarity; TAS traceable author statement

Genes annotated directly (12):
- MIR98 (microRNA 98): involved in, IDA PMID:26587789
- FAP (fibroblast activation protein alpha): involved in, IDA PMID:16651416
- MIR29B1 (microRNA 29b-1): involved in, ISS
- DPP4 (dipeptidyl peptidase 4): involved in, IDA PMID:16651416
- MIR92A1 (microRNA 92a-1): acts upstream of, IMP PMID:23820254
- MIR29C (microRNA 29c): acts upstream of, IDA PMID:23936390
- CST3 (cystatin C): involved in, IMP PMID:10545518; IDA PMID:7890620
- GDPD2 (glycerophosphodiester phosphodiesterase domain containing 2): involved in, IMP PMID:28849762
- MIR24-1 (microRNA 24-1): acts upstream of, ISS (occurs in macrophage)
- RECK (reversion inducing cysteine rich protein with kazal motifs): involved in, ISS (occurs in aortic endothelial cell); IEA
- TGFB1 (transforming growth factor beta 1): involved in, TAS (occurs in fibroblast of the aortic adventitia) PMID:22269326
- TIMP3 (TIMP metallopeptidase inhibitor 3): involved in, ISS (occurs in aortic endothelial cell); IEA

GO term: negative regulation of extracellular matrix disassembly
Any process that decreases the rate, frequency or extent of extracellular matrix disassembly. Extracellular matrix disassembly is a process that results in the breakdown of the extracellular matrix.
Identifier: GO:0010716
Synonyms: down regulation of extracellular matrix disassembly; down-regulation of extracellular matrix disassembly; downregulation of extracellular matrix disassembly; negative regulation of extracellular matrix breakdown; negative regulation of extracellular matrix degradation
Parent terms: is a regulation of extracellular matrix disassembly; is a negative regulation of extracellular matrix organization
Regulates: negatively regulates extracellular matrix disassembly
